protein repair
Nakaseomyces glabratus CBS 138, Gene Ontology annotations

The process of restoring a protein to its original state after damage by such things as oxidation or spontaneous decomposition of residues.

Identifier: GO:0030091
Parent terms: is a protein metabolic process
Aspect: biological process
Evidence codes: IEA electronic annotation

Genes annotated directly (1):
- CAGL0B00836g: acts upstream of or within, IEA
